Gene list: Abnormal Coat/ Hair Morphology MP:0000367
Species: Mus musculus
Database: Enrichr library MGI Mammalian Phenotype Level 4 2024
Set type: genes associated with a phenotype
Resource: http://www.informatics.jax.org/

Genes (129):
- Abca2 (ATP-binding cassette, sub-family A member 2)
- Acer1 (alkaline ceramidase 1)
- Actrt3 (actin related protein T3)
- Acvr1b (activin A receptor, type 1B)
- Acy1 (aminoacylase 1)
- Adam17 (a disintegrin and metallopeptidase domain 17)
- Adamtsl4 (ADAMTS-like 4)
- Adarb2 (adenosine deaminase, RNA-specific, B2)
- Afap1l2 (actin filament associated protein 1-like 2)
- Afg1l (AFG1 like ATPase)
- Ahr (aryl-hydrocarbon receptor)
- Ak4 (adenylate kinase 4)
- Akap8l (A kinase anchor protein 8-like)
- Apof (apolipoprotein F)
- Asb4 (ankyrin repeat and SOCS box-containing 4)
- Bnc1 (basonuclin zinc finger protein 1)
- Asl (argininosuccinate lyase)
- Atp7a (ATPase, copper transporting, alpha polypeptide)
- Brd7 (bromodomain containing 7)
- Brip1 (BRCA1 interacting protein C-terminal helicase 1)
- C3ORF70
- C7 (complement component 7)
- C8ORF44-SGK3
- Cdh12 (cadherin 12)
- Chp1 (calcineurin-like EF hand protein 1)
- Cldn23 (claudin 23)
- Cracd (capping protein inhibiting regulator of actin)
- Creg2 (cellular repressor of E1A-stimulated genes 2)
- Csmd3 (CUB and Sushi multiple domains 3)
- Ctnnb1 (catenin beta 1)
- Ctsl (cathepsin L)
- Cux1 (cut-like homeobox 1)
- Dact2 (dishevelled-binding antagonist of beta-catenin 2)
- Dbi (diazepam binding inhibitor)
- Dgat1 (diacylglycerol O-acyltransferase 1)
- Dnaaf1 (dynein, axonemal assembly factor 1)
- Dnase1l2 (deoxyribonuclease 1-like 2)
- Dnm1l (dynamin 1-like)
- Dync1li2 (dynein, cytoplasmic 1 light intermediate chain 2)
- Eda (ectodysplasin-A)
- Edar (ectodysplasin-A receptor)
- Edaradd (EDAR associated via death domain)
- Elovl3 (ELOVL fatty acid elongase 3)
- Ercc2 (excision repair cross-complementing rodent repair deficiency, complementation group 2)
- Exosc1 (exosome component 1)
- Fa2h (fatty acid 2-hydroxylase)
- Fam107b (family with sequence similarity 107, member B)
- Fam167a (family with sequence similarity 167, member A)
- Fgf5 (fibroblast growth factor 5)
- Foxj3 (forkhead box J3)
- Foxn1 (forkhead box N1)
- Fyttd1 (forty-two-three domain containing 1)
- Ggps1 (geranylgeranyl diphosphate synthase 1)
- Gipc2 (GIPC PDZ domain containing family, member 2)
- Gls2 (glutaminase 2 (liver, mitochondrial))
- Hephl1 (hephaestin-like 1)
- Hnrnph2 (heterogeneous nuclear ribonucleoprotein H2)
- Hr (Hr, lysine demethylase and nuclear receptor corepressor)
- Hspb8 (heat shock protein family B (small) member 8)
- Ids (iduronate 2-sulfatase)
- Il2rb (interleukin 2 receptor, beta chain)
- Il33 (interleukin 33)
- Itpr3 (inositol 1,4,5-triphosphate receptor 3)
- Itsn2 (intersectin 2)
- Klf16 (Kruppel-like transcription factor 16)
- Krt23 (keratin 23)
- Krt71 (keratin 71)
- Krtap17-1 (keratin associated protein 17-1)
- Lbr (lamin B receptor)
- Liph (lipase H)
- Lrrc41 (leucine rich repeat containing 41)
- Mc5r (melanocortin 5 receptor)
- Mir205 (microRNA 205)
- Mlana (melan-A)
- Mturn (maturin, neural progenitor differentiation regulator homolog (Xenopus))
- Mysm1 (myb-like, SWIRM and MPN domains 1)
- Ndufs7 (NADH:ubiquinone oxidoreductase core subunit S7)
- Nedd1 (neural precursor cell expressed, developmentally down-regulated gene 1)
- Nsdhl (NAD(P) dependent steroid dehydrogenase-like)
- Otogl (otogelin-like)
- Padi3 (peptidyl arginine deiminase, type III)
- Papolg (poly(A) polymerase gamma)
- Pcsk2 (proprotein convertase subtilisin/kexin type 2)
- Pde6a (phosphodiesterase 6A, cGMP-specific, rod, alpha)
- Pdia3 (protein disulfide isomerase associated 3)
- Pgm1 (phosphoglucomutase 1)
- Phactr1 (phosphatase and actin regulator 1)
- Pkmyt1 (protein kinase, membrane associated tyrosine/threonine 1)
- Ppp1r12b (protein phosphatase 1, regulatory subunit 12B)
- Prlr (prolactin receptor)
- Prrc2c (proline-rich coiled-coil 2C)
- Rad18 (RAD18 E3 ubiquitin protein ligase)
- Rassf8 (Ras association (RalGDS/AF-6) domain family (N-terminal) member 8)
- Rbms1 (RNA binding motif, single stranded interacting protein 1)
- Recql4 (RecQ protein-like 4)
- Rpl7l1 (ribosomal protein L7-like 1)
- Rxylt1 (ribitol xylosyltransferase 1)
- Sack1h (scaffolding CK1 anchoring protein H)
- Sdr42e1 (short chain dehydrogenase/reductase family 42E, member 1)
- Shank1 (SH3 and multiple ankyrin repeat domains 1)
- Slain2 (SLAIN motif family, member 2)
- Slc35h1 (solute carrier family 35 member H1)
- Slc39a10 (solute carrier family 39 (zinc transporter), member 10)
- Slc6a20b (solute carrier family 6 (neurotransmitter transporter), member 20B)
- Snai2 (snail family zinc finger 2)
- Sox21 (SRY (sex determining region Y)-box 21)
- St7 (suppression of tumorigenicity 7)
- Stxbp5l (syntaxin binding protein 5-like)
- Tg (thyroglobulin)
- Tgfa (transforming growth factor alpha)
- Tmem33 (transmembrane protein 33)
- Tmem79 (transmembrane protein 79)
- Tmprss6 (transmembrane serine protease 6)
- Tpo (thyroid peroxidase)
- Traf6 (TNF receptor-associated factor 6)
- Trp53 (transformation related protein 53)
- Trpv3 (transient receptor potential cation channel, subfamily V, member 3)
- Tspan11 (tetraspanin 11)
- Tubb2a (tubulin, beta 2A class IIA)
- Tubb4b (tubulin, beta 4B class IVB)
- Usp53 (ubiquitin specific peptidase 53)
- Utp20 (UTP20 small subunit processome component)
- Utp4 (UTP4 small subunit processome component)
- Vdr (vitamin D (1,25-dihydroxyvitamin D3) receptor)
- Vps37a (vacuolar protein sorting 37A)
- Wdr81 (WD repeat domain 81)
- Wnt10a (WNT family member 10A)
- Zc3h13 (zinc finger CCCH type containing 13)
- Znhit1 (zinc finger, HIT domain containing 1)
